Organism: Homo sapiens
Source: miEAA, GO Annotations indirect mature

microRNAs (43):
- hsa-miR-4770
- hsa-miR-3119
- hsa-miR-6892-3p
- hsa-miR-644a
- hsa-miR-147a
- hsa-miR-4710
- hsa-miR-6795-3p
- hsa-miR-8485
- hsa-miR-6873-3p
- hsa-miR-6715b-5p
- hsa-miR-940
- hsa-miR-4736
- hsa-miR-3665
- hsa-miR-143-3p
- hsa-miR-6808-5p
- hsa-miR-6887-3p
- hsa-miR-7110-3p
- hsa-miR-7855-5p
- hsa-miR-4708-5p
- hsa-miR-4723-3p
- hsa-miR-3622a-5p
- hsa-miR-128-3p
- hsa-miR-517c-3p
- hsa-miR-6893-5p
- hsa-miR-6768-5p
- hsa-miR-6867-5p
- hsa-miR-146a-5p
- hsa-miR-4446-5p
- hsa-miR-6769b-3p
- hsa-miR-6088
- hsa-miR-3911
- hsa-miR-335-5p
- hsa-miR-23b-3p
- hsa-miR-517a-3p
- hsa-miR-6817-3p
- hsa-miR-7-5p
- hsa-miR-4514
- hsa-miR-3183
- hsa-miR-4692
- hsa-miR-6826-3p
- hsa-miR-4269
- hsa-miR-574-5p
- hsa-miR-3679-3p

microRNA set: negative regulation of potassium ion transport (GO:0043267)
